Disease: measles
Species: Homo sapiens
Database: Rat Genome Database disease ontology annotations
Description: A viral infectious disease that results in infection located in skin, has material basis in Measles virus (Morbillivirus hominis), which is transmitted by contact with oronasal secretions, or semen of an infected person. The infection has symptom fever, has symptom cough, has symptom coryza, has symptom conjunctivitis, and has symptom maculopapular, erythematous rash.
Identifier: DOID:8622
Synonyms: morbilli; rubeola
Parent terms: is a Morbillivirus Infections
Child terms with annotated genes: subacute sclerosing panencephalitis (4)
Evidence codes: EXP inferred from experiment; IEP expression pattern

Genes annotated directly (3):
- B2M (beta-2-microglobulin): IEP PMID:1402029
- MUC1 (mucin 1, cell surface associated): severity, IEP PMID:11802251
- CD46 (CD46 molecule): EXP from CTD PMID:8402913

Further genes annotated to more specific terms (4):
- ACE (angiotensin I converting enzyme)
- IFNL1 (interferon lambda 1)
- TREM2 (triggering receptor expressed on myeloid cells 2)
- TYROBP (transmembrane immune signaling adaptor TYROBP)
